microRNA set: RP11-796E2.4
Species: Homo sapiens
Database: miEAA, NPInter mature

microRNAs (25):
- hsa-miR-432-5p
- hsa-miR-4747-5p
- hsa-miR-4685-3p
- hsa-miR-762
- hsa-miR-370-3p
- hsa-miR-1236-3p
- hsa-miR-1976
- hsa-miR-5787
- hsa-miR-5196-3p
- hsa-miR-3180-3p
- hsa-miR-3173-3p
- hsa-miR-4749-3p
- hsa-miR-4520-3p
- hsa-miR-671-3p
- hsa-miR-1247-5p
- hsa-miR-4753-3p
- hsa-miR-449c-5p
- hsa-miR-4436b-3p
- hsa-miR-149-3p
- hsa-miR-3135b
- hsa-miR-3200-5p
- hsa-miR-346
- hsa-miR-1249-3p
- hsa-miR-4520-2-3p
- hsa-miR-670-5p
